# Granuloma, Foreign-Body

Organism: Rattus norvegicus
Source: Rat Genome Database disease ontology annotations
Evidence codes: ISO sequence orthology

Histiocytic, inflammatory response to a foreign body. It consists of modified macrophages with multinucleated giant cells, in this case foreign-body giant cells (GIANT CELLS, FOREIGN-BODY), usually surrounded by lymphocytes.

Genes annotated directly (1):
- Tlr9 (toll-like receptor 9): ISO from CTD PMID:19797157

Identifier: DOID:9003615
Synonyms: Foreign-Body Granulomas
Parent terms: is a Granuloma; is a Foreign-Body Reaction
